microRNA set: UAGUUUC
Species: Arabidopsis thaliana
Database: miEAA, miRBase Seed family mature

microRNAs (1):
- ath-miR413
